Nfib (nuclear factor I/B) (part 2 of 4)
Mus musculus, UniBind robust binding sites

Method: ChIP-seq peaks with a well-placed motif match, within 1000 bases of a transcription start site; from most of the collection's experiments

Genes with a site, most supported first, continued:
Gm34022, Gm48623, Thoc3, Simc1, Arl10, Cltb, Rnf44, Tspan17, Zfp346, Nsd1, Rab24, Mxd3, Lman2, Rgs14, Pfn3, F12, Grk6, Dbn1, Pdlim7, Ddx41, ENSMUSG00000114633, Fam193b, B230219D22Rik, Pitx1, Neurog1,
Cxcl14, Gm17878, Gm24716, ENSMUSG00000110477, Slc25a48, Tgfbi, Smad5, ENSMUSG00000098328, ENSMUSG00000098614, ENSMUSG00000098732, Hnrnpa0, 1700066J03Rik, Idnk, Gm48295, Ubqln1, Gkap1, Kif27, Isca1, ENSMUSG00000089875, Tut7, ENSMUSG00000114354, A530065N20Rik, ENSMUSG00000114452, Gm47586, Gm47585,
Gm47602, Mir27b, Mir23b, Mir3074-1, Mir24-1, Fancc, Ptch1, ENSMUSG00000102282, Ercc6l2, Zfp367, Gm47513, Habp4, Cdc14b, 1810034E14Rik, Prxl2c, Cdk20, ENSMUSG00000113696, Gm7712, ENSMUSG00000110393, Zfp369, Ptdss1, Mterf3, Zfp712, ENSMUSG00000114516, Zfp708,
Zfp429, Zfp738, Zfp273, Tent4a, Ice1, Irx1, Gm4052, Irx2, ENSMUSG00000093587, Gm47902, Irx4, Ndufs6, Mrpl36, Clptm1l, Slc12a7, Trip13, Brd9, Zdhhc11, Tppp, Gm15912, ENSMUSG00000080966, Cep72, Pdcd6, Sdha, Ccdc127,
Erap1, Cast, Ell2, ENSMUSG00000114125, Glrx, Rfesd, Gpr150, Arsk, Skic3, Slf1, 2210408I21Rik, Arb2a, Arrdc3, ENSMUSG00000089827, ENSMUSG00000114554, 9330111N05Rik, Gm4211, ENSMUSG00000114836, Polr3g, Mblac2, Tmem161b, A230107N01Rik, Ccnh, Rasa1, Tmem167,
Xrcc4, Atg10, Ssbp2, Msh3, Dhfr, Zfyve16, Serinc5, Cmya5, Tent2, Homer1, Scamp1, Ap3b1, Gm9776, Tbca, Aggf1, F2rl1, Gm48730, Iqgap2, Poc5, Polk, Cert1, Gm48133, Hmgcr, Gm8756, Gm5086,
Arhgef28, Fcho2, Tnpo1, Gm35215, Gtf2h2, Ocln, Rad17, ENSMUSG00000052293, ENSMUSG00000078941, Cdk7, Kdg4, Ccnb1, Slc30a5, Pik3r1, Mast4, Erbin, Gm47851, Nln, Sgtb, Adamts6, Cwc27, Srek1ip1, ENSMUSG00000042590, AI197445, Smim15,
Ercc8, Ndufaf2, Depdc1b, ENSMUSG00000090358, ENSMUSG00000098836, ENSMUSG00000099323, Pde4d, Plk2, Gpbp1, Map3k1, ENSMUSG00000085204, Il6st, Il31ra, Slc38a9, Gm47850, Plpp1, Mtrex, Dhx29, Ccno, Mcidas, Snx18, Arl15, Fst, Mocs2, Pelo,
Gm10734, Itga1, Gm49395, Parp8, Gm18945, Emb, Gm17509, Nnt, ENSMUSG00000116207, Paip1, 4833420G17Rik, Hmgcs1, Gm48342, Tcstv6a, Flnb, Abhd6, Pxk, Pdhb, Fam107a, Fhit, ENSMUSG00000089785, Ptprg, Cep15, Gm49355, Top2b,
Rarb, Gm48162, Gm48321, Nr1d2, Ube2e2, Rtraf, Kcnk5, Kcnk16, Ecd, Fam149b, Dnajc9, Ppp3cb, 1810062O18Rik, Usp54, ENSMUSG00000099966, Sec24c, Chchd1, ENSMUSG00000097577, Ndst2, Plau, Adk, Kat6b, Samd8, Vdac2, C130012C08Rik,
Lrmda, ENSMUSG00000098542, Dlg5, Polr3a, Rps24, Gm26660, Gm32307, Zmiz1, Gm47920, Mir3075, ENSMUSG00000104183, Zcchc24, Slmap, Dennd6a, Arf4, ENSMUSG00000090861, Pde12, ENSMUSG00000096052, Mir7672, Appl1, Il17rd, Arhgef3, Tasor, Ccdc66, Wnt5a,
ENSMUSG00000097002, Selenok, Actr8, Il17rb, Chdh, Tkt, Prkcd, Sfmbt1, Pbrm1, Gnl3, Uqcc5, Nt5dc2, Nisch, Capn7, Hacl1, Btd, Gm49387, Ankrd28, Galnt15, Dph3, Oxnad1, Ncoa4, Gm23946, Timm23, Parg,
Ercc6, Vstm4, Mapk8, Gdf10, Anxa8, Npy4r, Gprin2, Glud1, Shld2, Fam25a, Sncg, Mmrn2, Bmpr1a, Gm17110, Wapl, ENSMUSG00000115007, Ghitm, Tspan14, Gm17173, Gm15765, Txndc16, Gpr137c, Ero1a, Psmc6, Gm49124,
Ddhd1, Mir5131, Gm48912, Cnih1, Gm48933, Gmfb, Samd4, ENSMUSG00000115100, ENSMUSG00000115410, Gm18811, Gch1, Mapk1ip1l, ENSMUSG00000114977, Lgals3, Dlgap5, Fbxo34, Atg14, ENSMUSG00000115571, 4930538L07Rik, Tmem260, Naa30, Armh4, Tep1, Gm26782, Klhl33,
Pip4p1, Gm49342, Pnp, Rnase10, Rnase4, Ang, Arhgef40, Zfp219, Gm49256, Hnrnpc, Tox4, Rab2b, Mettl3, Abhd4, Mmp14, ENSMUSG00000115270, ENSMUSG00000096030, Lrp10, ENSMUSG00000115767, Rem2, Haus4, Ajuba, Acin1, 1700123O20Rik, Homez,
Bcl2l2, Gm20521, Pabpn1, Slc22a17, Efs, Gm49130, Ngdn, Zfhx2, Thtpa, Pck2, Dcaf11, ENSMUSG00000053588, Psme1, Rnf31, Psme2, Ipo4, Tm9sf1, Gm49747, Mdp1, Tinf2, Gm49067, Tgm1, Cideb, Ltb4r2, Ltb4r1,
Cbln3, Khnyn, Cma2, Cpap, Parp4, 2410022M11Rik, Zmym2, Cryl1, Ift88, ENSMUSG00000086486, Eef1akmt1, 1700039M10Rik, Xpo4, Lats2, Gm49361, Zdhhc20, Micu2, ENSMUSG00000097303, Gm25614, Rcbtb1, Cab39l, Setdb2, Cdadc1, Shisa2, ENSMUSG00000021983,
4930563I02Rik, ENSMUSG00000101797, Tnfrsf19, Kpna3, Spryd7, Trim13, ENSMUSG00000102151, Dleu2, Gm37820, Rnaseh2b, Ints6, Wdfy2, Mir8098, Ctsb, Fdft1, Gm5463, ENSMUSG00000097948, Fam167a, Mtmr9, Pinx1, Sox7, Msra, Hmbox1, Ints9, Gm48299,
Gm41177, Fzd3, Fbxo16, Gm48433, Zfp395, Gm48449, Nuggc, Pbk, Esco2, Ccdc25, Scara3, Clu, Ptk2b, Bnip3l, Ppp2r2a, Ebf2, Kctd9, Cdca2, Stc1, ENSMUSG00000114833, Chmp7, Egr3, Ccar2, 9930012K11Rik, Pdlim2,
Sorbs3, Gm49417, Piwil2, ENSMUSG00000077577, Phyhip, Bmp1, Reep4, Hr, Nudt18, Fhip2b, Dmtn, Fndc3a, ENSMUSG00000115085, Rcbtb2, Lpar6, Rb1, Itm2b, Sucla2, Esd, Lrch1, ENSMUSG00000104689, Zc3h13, Siah3, Cog3, Slc25a30,
Gtf2f2, Tsc22d1, 1700108F19Rik, Ccdc122, Enox1, Akap11, ENSMUSG00000115637, Naa16, Mtrf1, Kbtbd7, Sugt1, Cnmd, Gm9748, Pcdh17, Diaph3, Tdrd3, Tbc1d4, Commd6, Uchl3, Lmo7, ENSMUSG00000053821, Cln5, Mycbp2, Scel, Obi1,
Spry2, Mir17hg, Gpc6, Dct, Gpr180, Sox21, Sox21os1, Abcc4, Dnajc3, Farp1, Slc15a1, Dock9, Ubac2, ENSMUSG00000102112, Tm9sf2, ENSMUSG00000085615, Clybl, Zic2, 2610035F20Rik, Pcca, Tmtc4, AA536875, Ghr, Rimoc1, Gm2093,
Oxct1, ENSMUSG00000087221, Prkaa1, Ptger4, Dab2, Fyb1, Rictor, Osmr, Gm38282, Egflam, Gm16029, Wdr70, Nup155, Cplane1, Nipbl, Nadk2, Prlr, Dnajc21, Brix1, Rad1, C1qtnf3, Amacr, Tars1, Sub1, Zfr,
Pdzd2, Myo10, Retreg1, Mir7212, Zfp622, Trio, Ctnnd2, Dap, Marchf6, Cct5, Atpsckmt, Gm32618, Sdc2, Tspyl5, Laptm4b, Matn2, Nipal2, Vps13b, Cox6c, Rnf19a, Gm34150, Ankrd46, Pabpc1, Ywhaz, Gm49282,
Gm34529, Zfp706, Gm26766, Gm15941, Ubr5, Klf10, Gm49077, Azin1, Atp6v1c1, Gm49097, Fzd6, ENSMUSG00000097875, Dcstamp, Emc2, Gm10373, Eny2, Nudcd1, Sybu, Eif3h, Utp23, Rad21, ENSMUSG00000115761, Samd12, Gm7566, Mal2,
Dscc1, Deptor, Col14a1, Sntb1, Has2os, Slc22a22, Zhx2, Derl1, Tbc1d31, Sack1a, 9130401M01Rik, Zhx1, Gm29394, Atad2, Fbxo32, Gm15943, Klhl38, Fam91a1, Tmem65, Rnf139, Gm49356, Sqle, Washc5, Nsmce2, Trib1,
Lratd2, ENSMUSG00000097493, Myc, ENSMUSG00000098308, ENSMUSG00000099295, Gsdmc, Cyrib, Asap1, Efr3a, Kcnq3, Gm27242, Phf20l1, Ndrg1, ENSMUSG00000091412, ENSMUSG00000116289, St3gal1, 1700012I11Rik, ENSMUSG00000093387, Trappc9, Chrac1, Ago2, ENSMUSG00000099958, 4933427E11Rik, Jrk, Gm28976,
Zfp41, Rhpn1, Mafa, Zc3h3, Mroh6, Naprt, Eef1d, Tigd5, Pycr3, Ccdc166, Mapk15, Sack1h, Scrib, Nrbp2, Eppk1, Plec, Smpd5, Oplah, Cyc1, Sharpin, Maf1, Hgh1, Mroh1, Hsf1, Bop1,
Catsperq, Fbxl6, Slc52a2, Adck5, Gm49413, Cpsf1, Slc39a4, Vps28, Kifc2, Gpt, Slc33a2, Zfp251, Zfp7, Commd5, Rpl8, 1110038F14Rik, Gm35933, Rbfox2, ENSMUSG00000116413, Myh9, Gm22107, Txn2, Eif3d, Ift27, Gm49694,
Tst, Mpst, Sstr3, Gm36738, Card10, Cdc42ep1, Gga1, Lgals1, Nol12, Triobp, H1f0, Gm49544, Gcat, Ankrd54, Pick1, Gm49486, Pla2g6, Maff, Tmem184b, Kdelr3, Ddx17, Cby1, Fam227a, Josd1, Gtpbp1,
Dnal4, Nptxr, Cbx6, Npcd, ENSMUSG00000116125, Pdgfb, Tab1, Mief1, Atf4, Rps19bp1, Tnrc6b, Adsl, Mrtfa, 4930483J18Rik, 8430426J06Rik, Xpnpep3, St13, Ep300, ENSMUSG00000080527, ENSMUSG00000103520, Zc3h7b, Tef, Gm17597, Gm49476, Tob2,
Aco2, Phf5a, Polr3h, Ccdc134, Srebf2, Pheta2, Ndufa6, Cyp2d22, Mir3080, Gm29019, Serhl, Rrp7a, Poldip3, Rnu12, Cyb5r3, Gm49463, Arfgap3, Pacsin2, Tspo, Rtl6, Arhgap8, Gm20556, Nup50, 5031439G07Rik, Atxn10,
Wnt7b, AU022754, Gm49539, Lncppara, Cdpf1, Ttc38, Trmu, Gm49548, Celsr1, Gramd4, Tafa5, Gm49472, Brd1, Creld2, Alg12, ENSMUSG00000093394, Panx2, Trabd, 1810021B22Rik, Selenoo, Mapk12, Plxnb2, Dennd6b, Cimap1b, C230037L18Rik,
Rabl2, Cpne8, Kif21a, Gxylt1, Prickle1, ENSMUSG00000116237, Gm17546, Scaf11, Pced1b, Rapgef3, Slc48a1, Hdac7, Col2a1, Pfkm, Snora2b, Kansl2, Cacnb3, Ddx23, Rnd1, Gm34152, Drc2, Arf3, Prkag1, Kmt2d, Gm49437,
ENSMUSG00000116506, Rhebl1, Gm49442, Lmbr1l, 4930578M01Rik, Tuba1c, Prph, Troap, Gm34284, C1ql4, Kcnh3, Mcrs1, 1700120C14Rik, Prpf40b, Fmnl3, Tmbim6, Bcdin3d, Smarcd1, Gm16537, Cers5, Lima1, Gm49494, Atf1, Slc11a2, Gm5475,
Csrnp2, 1110013H19Rik, Dazap2, ENSMUSG00000097093, Galnt6, Fignl2, Acvrl1, Acvr1b, AU021063, Gm49499, Krt80, Gm35853, Gm49501, ENSMUSG00000105682, Krt2, Eif4b, Tns2, Zfp740, Slc61a1, Pfdn5, Sp1, Prr13, Tarbp2, ENSMUSG00000052414, Atf7,
ENSMUSG00000036305, Gm4544, Atp5mc2, Mir688, Calcoco1, Hoxc5, Mir615, Cbx5, Hnrnpa1, Nfe2, Copz1, Mir148b, Zfp385a, Itga5, Gm37322, Zfp174, Zfp597, Naa60, Gm20695, ENSMUSG00000005983, Ift38, ENSMUSG00000103481, Trap1, Crebbp, Tfap4,
Glis2, Vasn, Dnaja3, Nmral1, Hmox2, Gm15835, Cdip1, Ubald1, Anks3, Dnaaf8, Rogdi, Nagpa, Alg1, Eef2kmt, Carhsp1, Litafd, Hapstr1, Emp2, Nubp1, Dexi, Clec16a, Socs1, Rmi2, Snn, ENSMUSG00000076258,
Zc3h7a, Cpped1, Ercc4, Mir193b, Mir365-1, Bfar, Pphln1-ps1, A930007A09Rik, Rrn3, Ntan1, ENSMUSG00000099314, Mpv17l, Pdxdc1, Marf1, Mir484, Nde1, Cep20, Snai2, Gm49538, Prkdc, Mcm4, Cebpd, Spidr, Dnm1l, Gm53024,
Gm49595, Ypel1, Sdf2l1, Ccdc116, Ydjc, Ube2l3, Hic2, Gm49573, Crkl, Lztr1, Thap7, Gm49785, Slc7a4, Smpd4, Klhl24, Dvl3, Gm16618, Abcf3, Gm15760, Camk2n2, Eif4g1, Fam131a, Polr2h, Chrd, Thpo,
ENSMUSG00000116922, Ephb3, Magef1, Vps8, 2510009E07Rik, Ehhadh, Senp2, Tra2b, Etv5, Dnajb11, Tbccd1, Eif4a2, Snord2, Rfc4, ENSMUSG00000116733, Bcl6, Gm37419, Gm31583, A230028O05Rik, AU015336, P3h2, Cldn1, Mb21d2, Plaat1, Opa1,
Gm26569, 4632428C04Rik, Hes1, Lrrc15, Tmem44, Fam43a, ENSMUSG00000116570, Xxylt1, Acap2, Gm49736, Bdh1, Gm15743, Gm46560, Gm536, Meltf, Senp5, Pigx, Cep19, Wdr53, Fbxo45, Rnf168, Ubxn7, Dynlt2b, Zdhhc19, Tfrc,
Tnk2, Rubcn, Lrch3, Lmln, Zfp148, 1700007L15Rik, Slc12a8, Itgb5, Umps, Gm15829, Kalrn, Ccdc14, Sec22a, Pdia5, Sema5b, Slc49a4, Hspbap1, Kpna1, ENSMUSG00000086324, Wdr5b, Fam162a, Mix23, ENSMUSG00000093822, Gm25903, Stfa3,
Ildr1, Slc15a2, Iqcb1, Eaf2, Golgb1, Gm49599, Polq, Rabl3, Gtf2e1, Ndufb4, Lrrc58, Gsk3b, Cfap91, Adprh, ENSMUSG00000097576, Timmdc1, Tmem39a, Arhgap31, B4galt4, Igsf11, 4932412D23Rik, Ccdc191, Qtrt2, Gramd1c, Mir3081,
Boc, Rmp64, Gm49585, BC016579, Phldb2, Plcxd2, Nectin3, Cip2a, Dzip3, Gm18694, Ift57, Cd47, 4930542D17Rik, ENSMUSG00000022639, Cblb, Nfkbiz, ENSMUSG00000116919, Cep97, Rpl24, Gm28037, Pcnp, Trmt10c, Senp7, Tomm70a, Nit2,
ENSMUSG00000097876, Tbc1d23, Cmss1, Dcbld2, ENSMUSG00000086827, Cpox, Cldnd1, Crybg3, Arl6, 4930547E14Rik, Nsun3, Arl13b, Epha3, 4930453N24Rik, Chmp2b, Gbe1, Robo2, Rbm11, Hspa13, Nrip1, ENSMUSG00000050299, Mir99ahg, ENSMUSG00000102562, Cxadr, Btg3,
Gm49603, D16Ertd472e, Gabpa, Atp5pf, Gm49226, ENSMUSG00000098604, App, Gm32865, Ltn1, Usp16, ENSMUSG00000055972, Cldn8, Krtap11-1, Tiam1, ENSMUSG00000116553, Gm49704, Sod1, Scaf4, Urb1, Eva1c, ENSMUSG00000116543, Cfap298, ENSMUSG00000116607, Synj1, Paxbp1,
4931406G06Rik, Ifnar2, Il10rb, Tmem50b, Mrps6, Slc5a3, Gm49711, Smim11, Rcan1, ENSMUSG00000097139, Runx1, Setd4, Cbr1, Cbr3, Dop1b, Chaf1b, Gm37259, Bace2, Fam3b, Ripk4, Prdm15, C2cd2, Zbtb21, B230307C23Rik, ENSMUSG00000097874,
ENSMUSG00000023795, Gm4829, Gm49797, Arid1b, Tmem242, Snx9, Synj2, Dynlt1b, Ezr, Gm49717, ENSMUSG00000116644, Rsph3b, Gm49719, ENSMUSG00000023809, Gm49632, Rsph3a, Gm1604a, Mpc1, T2, Pde10a, Qki, Prkn, Pacrg, Agpat4, Acat2,
Wtap, Sod2, Afdn, Smoc2, Gm38551, Wdr27, 1600012H06Rik, Dll1, Fam120b, Psmb1, Tbp, Pdcd2, Prdm9, Gm5165, Gm6712, Riok2, Gm53028, Lix1, Lnpep, Ppp2r1a, Gm49761, Zfp160, Zfp54, Zfp51, Gm49691,
Gm50433, Zfp948, Zfp946, ENSMUSG00000098164, Zfp945, 6330415G19Rik, Zfp213, Bicdl2, Thoc6, Tnfrsf12a, Gm53023, Pkmyt1, Paqr4, 9530082P21Rik, Flywch1, Gm16275, Flywch2, Elob, ENSMUSG00000117488, Pdpk1, Amdhd2, ENSMUSG00000085185, Ntn3, Tedc2, Ccnf,
Abca3, Abca17, Eci1, Dnase1l2, Pgp, Mlst8, Traf7, Snord60, Rab26os, Rab26, ENSMUSG00000117423, Pkd1, Tsc2, Nthl1, Noxo1, Gfer, Rps2, Snora78, ENSMUSG00000090101, Msrb1, Hagh, Fahd1, Igfals, Mrps34, Nme3,
Eme2, Mapk8ip3, Cramp1, Ift140, Clcn7, Uqcc4, Tsr3, Gnptg, Mir3547, Ube2i, Gm50026, Sox8, Cerox1, Lmf1, Chtf18, Rpusd1, Antkmt, Rhbdl1, Rhot2, Wdr90, Mcrip2, Mettl26, Wfikkn1, Rab40c, Gm16278,
Pigq, Prr35, D630044L22Rik, Decr2, Pgap6, Mrpl28, Rgs11, Arhgdig, Neurl1b, Dusp1, Ergic1, Atp6v0e, Cuta, Ggnbp1, Bak1, Gm50295, Itpr3, Uqcc2, Gm26724, Lemd2, 1700030A11Rik, Gm50054, Ppil1, Gm50068, BC004004,
ENSMUSG00000117592, Mtch1, Pim1, Gm26885, Rnf8, ENSMUSG00000098374, ENSMUSG00000117376, Mdga1, ENSMUSG00000086534, Gm50017, Tuba-rs1, Btbd9, Gm50240, Glo1, Glp1r, Slc37a1, ENSMUSG00000118295, Wdr4, Gm50103, Ndufv3, Pknox1, ENSMUSG00000093323, Gm50108, Cbs, U2af1,
Sik1, Gm30571, ENSMUSG00000116414, Brd4, Gm26549, Akap8, Akap8l, Wiz, ENSMUSG00000084600, Cyp4f17, Cyp4f16, Zfp871, ENSMUSG00000091968, Cyp4f13, Zfp563, Zfp101, Adgrf4, Adgrf2, Cd2ap, Tnfrsf21, Adgrf5, Slc25a27, Cyp39a1, Rcan2, Cdc5l,
B230354K17Rik, Aars2, Nfkbie, Slc35b2, Slc29a1, 1600014C23Rik, F630040K05Rik, Vegfa, ENSMUSG00000117287, Mad2l1bp, Gtpbp2, Polh, Xpo5, Polr1c, Yipf3, Lrrc73, Dlk2, Abcc10, Crip3, Dnph1, Mir6976, Srf, Mrpl2, Klc4, Cul7,
Rrp36, Mea1, Klhdc3, Ppp2r5d, Pex6, Gnmt, Cnpy3, Pex39, Rpl7l1, Bicral, Tbcc, Ubr2, Mrps10, AI661453, Cimip3, Taf8, Ccnd3, Tfeb, Mdfi, Gm15556, Foxp4, Nfya, Oard1, Mocs1, Gm20540,
Tbc1d5, Rab5a, Zfp119a, Yju2, Gm16712, Stap2, Mpnd, Sh3gl1, Hdgfl2, Tnfaip8l1, Mydgf, Dpp9, Mir7b, A230051N06Rik, Fem1a, Ticam1, Plin3, Kdm4b, Ptprs, Tincr, Safb2, Safb, Micos13, Ranbp3, Vmac,
Fut4-ps1, Nrtn, Rfx2, Mllt1, Acer1, Alkbh7, Gtf2f1, ENSMUSG00000109739, Crb3, Gpr108, Trip10, Efna5, Pja2, Man2a1, Tmem232, Vapa, Twsg1, Ankrd12, Ddx11, Gm36201, Arhgap28, Epb41l3, Zbtb14, ENSMUSG00000117069, ENSMUSG00000073374,
Gm20703, Tgif1, Ndc80, Mettl4-ps1, Spdyaos, Wdr43, ENSMUSG00000117637, Togaram2, Clip4, Alk, Ypel5, Lbh, Lclat1, Gm18068, Xdh, Dpy30, Spast, Yipf4, Birc6, Ltbp1, Rasgrp3, Gm26124, Gm50034, Heatr5b, Gpatch11,
Eif2ak2, Cebpz, Ndufaf7, Cdc42ep3, Gm17315, Rmdn2, Cyp1b1, Gm49984, Gm37555, Gm49985, Atl2, Hnrnpll, Gemin6, Dhx57, Morn2, Sos1, ENSMUSG00000117375, Thumpd2, Pkdcc, Eml4, Cox7a2l, ENSMUSG00000117611, ENSMUSG00000117393, Zfp36l2, Thada,
Lrpprc, Prepl, Camkmt, Srbd1, Epas1, Rhoq, Calm2, Gm30794, ENSMUSG00000117486, ENSMUSG00000117361, Epcam, Msh2, Fbxo11, Foxn2, Ston1, Crem, Gm6225, Bambi, Map3k8, 4833419F23Rik, Gm50096, Jcad, Svil, Zfp438, Arhgap12,
Kif5b, ENSMUSG00000117519, Mpp7, Gm18763, ENSMUSG00000092097, Fzd8, Rock1, Abhd3, 4930563E18Rik, Mib1, Cables1, Mir1901, ENSMUSG00000097440, Gprasp3, Riok3, Rmc1, Npc1, Lama3, ENSMUSG00000099663, Osbpl1a, Gm49970, Impact, ENSMUSG00000117536, Ss18, Kctd1,
Dsc3, Dsc1, Dsg3, Trappc8, Rnf125, Rnf138, Mapre2, ENSMUSG00000086287, Zfp397, Zscan30, Zfp24, Fhod3, ENSMUSG00000054745, Tpgs2, AW554918, Slc25a46, ENSMUSG00000092124, Sap130, Ammecr1l, Polr2d, Gm26533, Iws1, ENSMUSG00000097363, Bin1, ENSMUSG00000097413,
Stard4, Nrep, Gm10549, Epb41l4a, Apc, Gm10548, Srp19, Reep5, Fam13b, Brd8, Kif20a, Cdc23, Cdc25c, ENSMUSG00000097755, Kdm3b, Reep2, Egr1, ENSMUSG00000117727, Ctnna1, Sil1, Gm50149, Matr3, Paip2, Gm50163, Spata24,
Gm50318, Sting1, Ube2d2a, Cxxc5, ENSMUSG00000100320, Gm41693, Nrg2, Pura, Cystm1, Hbegf, Ankhd1, Slc35a4, Apbb3, Tmco6, Wdr55, Hars1, Hars2, Zmat2, Pcdhgc3, BC037039, Pcdhgc4, Hdac3, Rell2, Fchsd1, Pcdh1,
Dele1, 1700086O06Rik, Rnf14, Gm23205, Gnpda1, Ndfip1, Spry4, ENSMUSG00000118257, Fgf1, Arhgap26, Gm15334, Gm15333, ENSMUSG00000085289, ENSMUSG00000118117, Gm41708, Yipf5, Prelid2, Lars1, Tcerg1, Dpysl3, Dcp2, Mcc, A930012L18Rik, Ccdc112, Fem1c,
Tmed7, Eif1a, Ap3s1, Atg12, Sema6a, Gm50086, Dtwd2, Gm16283, Dmxl1, Tnfaip8, ENSMUSG00000086600, Hsd17b4, Gm27026, Snx2, Snx24, Csnk1g3, Gm50365, Gramd2b, Phax, Aldh7a1, Lmnb1, Marchf3, Ctxn3, ENSMUSG00000086607, Slc12a2,
Slc27a6, Adamts19, Dctn4, Rbm22, Synpo, Rps14, Ndst1, Tcof1, Arsi, Hmgxb3, Slc26a2, Csnk1a1, Bvht, Mir145a, ENSMUSG00000097324, Il17b, ENSMUSG00000102778, Pcyox1l, 1500015A07Rik, Ablim3, Gm37774, Sh3tc2, Gm9949, Adrb2, Spink13,
Apcdd1, Gm50128, Napg, Piezo2, Fech, Nars1, Gm50338, Atp8b1, Gm50354, Gm50353, Nedd4l, ENSMUSG00000114210, Gm50368, Malt1, Zfp532, Gm50118, Lman1, Ccbe1, Gm15958, Gnal, Mppe1, Impa2, Psmg2, Cep76, Seh1l,
Gm26910, Ldlrad4, Rnmt, Mims1, Gm4402, Tcf4, Ccdc68, 4930503L19Rik, Stard6, Poli, Mbd2, Mex3c, Smad4, Elac1, Me2, Ska1, Cxxc1, Mbd1, Acaa2, ENSMUSG00000088689, Gm23119, BC031181, Gm50313, Smad7, Gm20544,
Ctif, Zbtb7c, Smad2, Ier3ip1, ENSMUSG00000117732, Gm50197, Ark2n, ENSMUSG00000056682, Epg5, Slc14a1, ENSMUSG00000090451, Setbp1, Adnp2, Rbfa, Naa12, Txnl4a, Slc66a2, Nfatc1, Sall3, Mbp, Zfp236, ENSMUSG00000118012, ENSMUSG00000117842, 4930445N18Rik, ENSMUSG00000100430,
Gm50413, ENSMUSG00000118060, Tshz1, Ptgr3, Cndp2, Cyb5a, Socs6, Rttn, Mir6359, Mrpl21, Ighmbp2, Cpt1a, Ppp6r3, Lrp5, 1810055G02Rik, Gm36608, Kmt5b, Chka, Tcirg1, Ndufs8, Aldh3b1, Aldh3b2, ENSMUSG00000024869, Gm16312, Nudt8,
4833408A19Rik, Ssh3, Grk2, Rhod, A930001C03Rik, 2010003K11Rik, Pcx, Lrfn4, Rce1, Gm50372, Top6bl, Rbm14, Gm21992, Dpp3, B4gat1, Gm50388, Cd248, LOC132660285, Yif1a, Rab1b, Klc2, ENSMUSG00000117710, Sf3b2, Gm50203, Sart1,
ENSMUSG00000117959, Fosl1, Ccdc85b, Efemp2, Mus81, Cfl1, Snx32, Ovol1, ENSMUSG00000117861, Ap5b1, Rnaseh2c, Kat5, Rela, Sipa1, Ehbp1l1, Gm16538, Fam89b, Znrd2, Gm50387, Ltbp3, Malat1, ENSMUSG00000098865, ENSMUSG00000043488, Neat1, ENSMUSG00000098974,
ENSMUSG00000098986, Dpf2, Gm42067, Cdc42ep2, Pola2, Capn1, Syvn1, Tm7sf2, Vps51, Sac3d1, Snx15, Arl2, Ppp2r5b, Ehd1, Gm14963, Cdc42bpg, Nrxn2, Gm14965, Gm50151, Rps6ka4, Prdx5, Trmt112, Esrra, Kcnk4, Gpr137,
Bad, Plcb3, Ppp1r14b, Fkbp2, Vegfb, Nudt22, Trpt1, Stip1, Otub1, Rcor2, Mark2, Spindoc, ENSMUSG00000099923, Zfta, Mir6991, Lgals12, Chrm1, 9830166K06Rik, Slc3a2, ENSMUSG00000108414, Stx5a, Tex54, Nxf1, Tmem223, Polr2g,
Zbtb3, Hnrnpul2, Ttc9c, Bscl2, Uqcc3, Ganab, B3gat3, Eml3, Rom1, Mta2, Asrgl1, ENSMUSG00000024658, Incenp, ENSMUSG00000118100, Fads1, Mir6993, Myrf, Syt7, Lrrc10b, Sdhaf2, Cpsf7, Tmem216, Ddb1, Tkfc, Pepf,
Tmem109, Prpf19, Stx3, Osbp, Dtx4, Fam111a, ENSMUSG00000086213, Tle4, Psat1, Gnaq, Gna14, Vps13a, ENSMUSG00000046388, Gm50276, Gcnt1, Pcsk5, Ostf1, Nmrk1, Carnmt1, Aldh1a7, Tmc1, Zfand5, Gda, 1110059E24Rik, Abhd17b,
Trpm3, Klf9, Ptar1, Apba1, Tjp2, Zng1, Gm24252, Kank1, Gm34432, Rfx3, Ak3, Gm9895, Jak2, Rln1, Plgrkt, Cd274, Ric1, A930007I19Rik, Ermp1, Brd10, Gm50373, Ranbp6, Uhrf2, Sgms1, Sgms1os1,
Papss2, Atad1, Pten, Lipk, Lipm, Ankrd22, Stambpl1, Fas, Lipa, Ifit1bl1, Pank1, Rpp30, Pcgf5, Gm47735, Ppp1r3c, Tnks2, Btaf1, Cpeb3, Kif11, Exoc6, Myof, Slc35g1, Tbc1d12, Pdlim1, Tctn3,
Entpd1, Ccnj, Zfp518a, Mir8092, Blnk, Arhgap19, Frat2, Rrp12, Zdhhc16, Exosc1, Mms19, Ubtd1, Ankrd2, Hoga1, Morn4, Pi4k2a, Avpi1, Marveld1, Zfyve27, R3hcc1l, Pyroxd2, Got1, Slc25a28, BC037704, Cutc,
Cox15, Dnmbp, Erlin1, Bloc1s2, ENSMUSG00000117958, Scd2, Gm50334, Scd1, Ndufb8, Mir6405, Slf2, Mrpl43, Twnk, Lzts2, Pdzd7, ENSMUSG00000117848, Kazald1, Btrc, ENSMUSG00000114673, Fbxw4, Fgf8, Oga, Kcnip2, Hps6, Pprc1,
Nfkb2, 4833438C02Rik, Psd, Fbxl15, Cuedc2, 2310034G01Rik, Slc68a1, Sufu, Trim8, Borcs7, Cnnm2, Gm50431, Nt5c2, Pcgf6, Taf5, Pdcd11, Atp5mk, Neurl1a, Sh3pxd2a, Col17a1, Gm50281, Gm26085, ENSMUSG00000096704, Sfr1, Gsto1,
Gsto2, ENSMUSG00000092966, Itprip, Sorcs3, Xpnpep1, 1700054A03Rik, Add3, Dusp5, Gm50394, Smc3, Rbm20, Pdcd4, Shoc2, Bbip1, Adra2a, Gpam, ENSMUSG00000118099, Acsl5, Tcf7l2, ENSMUSG00000099746, ENSMUSG00000117827, Dclre1a, Nhlrc2, Gm32492, Vwa2,
Afap1l2, Ablim1, Fhip2a, B230217O12Rik, Trub1, ENSMUSG00000118178, ENSMUSG00000117871, Gfra1, Hspa12a, Shtn1, Pdzd8, Rab11fip2, ENSMUSG00000091378, ENSMUSG00000043623, Fam204a, Nanos1, Eif3a, Dennd10, Sfxn4, Prdx3, Grk5, Zfp950, Rpp38, Meig1, Dclre1c,
Suv39h2, Cdnf, Msantd7, Hspa14, Fam107b, Prpf18, Mcm10, Optn, Camk1d, Nudt5, Cdc123, Sec61a2, ENSMUSG00000085818, Proser2, Echdc3, Usp6nl, ENSMUSG00000118578, Gm38386, Gm13219, Gm13256, ENSMUSG00000025783, Prkcq, Gm13293, Gm37975, Rbm17,
Il15ra, Fbh1, Ankrd16, Itga8, Pter, Rsu1, Gm13270, Trdmt1, Vim, Stam, Stamos, Cacnb2, Arl5b, Nsun6, Plxdc2, Nebl, Skida1, ENSMUSG00000086340, Mir7655, Commd3, 4930447M23Rik, 4921504E06Rik, Etl4, Gm13377, Enkur,
Thnsl1, Pdss1, ENSMUSG00000069136, Abi1, Yme1l1, Mastl, Hnmt, Psd4, Ehmt1, Dph7, Nsmf, ENSMUSG00000092845, Nrarp, Tor4a, Tubb4b, Rnf208, Tprn, Anapc2, Ssna1, Lrrc26, Grin1os, Entpd2, Abca2, Paxx, Traf2,
Phpt1, Rabl6, Tmem141, Camsap1, Ubac1, Nacc2, Tmem250, Lhx3, Qsox2, Gpsm1, Dnlz, Pmpca, Entr1, Inpp5e, Sec16a, 0610009E02Rik, Notch1, Snora17, Snhg7os, Surf6, Med22, Rpl7a, Gm23969, Surf2, Surf1,
Surf4, Stkld1, Rexo4, Cacfd1, Adamtsl2, Sardh, Vav2, Brd3os, Brd3, Wdr5, Rxra, Pierce1, Mrps2, Ralgds, Tsc1, Ddx31, Gtf3c4, Ttf1, Med27, Coq4, Trub2, Slc27a4, Urm1, Cercam, Odf2,
Gle1, Sptan1, Dync2i2, Set, Pkn3, Zer1, Tbc1d13, Endog, Spout1, Kyat1, Lrrc8a, ENSMUSG00000100747, Nup188, Dolk, Sh3glb2, Dolpp1, Gm16323, Crat, Ptpa, Ier5l, Cstad, ENSMUSG00000075416, Mir3089, 1700001O22Rik, Ntmt1,
Ptges, Tor1a, Fnbp1, Gpr107, D330023K18Rik, Ncs1, Ass1, Exosc2, Abl1, Nup214, Pomt1, ENSMUSG00000086216, Swi5, Bbln, Slc25a25, Naif1, Eeig1, St6galnac6, Ak1, Fpgs, Cdk9, Mir2861, Mir3960, 6330409D20Rik, Tor2a,
Ttc16, Ptrh1, Stxbp1, ENSMUSG00000085397, Niban2, Gm13523, Garnl3, Angptl2, Ralgps1, Zbtb34, Lmx1b, Pbx3, Mapkap1, Rabepk, Cutal, Traf1, Cntrl, Rab14, Stom, Glt6d2, Ggta1, Gm43761, ENSMUSG00000081421, Dab2ip, Morn5,
Ndufa8, Lhx6, Mrrf, Rbm18, Rc3h2, Zbtb6, Rabgap1, Zbtb26, Strbp, Lhx2, Nek6, Psmb7, Olfml2a, Wdr38, ENSMUSG00000085755, Rpl35, Arpc5l, Golga1, Scai, Qtman, Acvr2a, Epc2, Lypd6, Mmadhc, Gm13483
